Relations of Homo sapiens IP6K2 in MSigDB transcription factor motif sets, through Pathway Commons

IP6K2 has its expression controlled by AHR; AR; ATF2; CEBPA; CEBPB; EGR4; FOXA1; FOXF2; FOXJ1; FOXM1; FOXO4; FOXQ1; GATA1; GFI1; HLF; HNF4A; LEF1; MEF2A; NFIL3; NR3C1; PAX2; PBX1; PDX1; PGR; PITX2.
IP6K2 has its expression controlled by POU3F2; RORA; RXRB; SP1; TCF3; TEF; TLX2; YY1; ZEB1.